GO term: Ndc80 complex
Species: Nakaseomyces glabratus CBS 138
Database: Gene Ontology annotations
Description: An essential outer kinetochore complex involved in the attachment of microtubule ends to the chromosomes during mitosis.
Identifier: GO:0031262
Synonyms: Nuf2-Ndc80 complex
Parent terms: is a protein-containing complex; part of outer kinetochore
Aspect: cellular component
Evidence codes: IEA electronic annotation

Genes annotated directly (2):
- CAGL0D02684g: part of, IEA
- NUF2 (kinetochore-associated Ndc80 complex subunit NUF2): part of, IEA
